Organism: Schizosaccharomyces pombe
Source: PomBase single-locus phenotype annotations

Genes whose perturbation gives this phenotype (2):
- isp6 (vacuolar serine protease Isp6): isp6delta (deletion, Other) PMID:17295836
- pqr1 (ubiquitin-protein ligase E3): pqr1delta (deletion, microscopy) PMID:34147496

Phenotype: abnormal vacuolar morphology during nitrogen starvation
A physical cellular phenotype in which the size, shape, or structure of the fungal-type vacuole is abnormal when the cell is subject to nitrogen starvation.
Identifier: FYPO:0005178
Synonyms: abnormal vacuolar morphology during nitrogen depletion; abnormal vacuolar morphology during nitrogen deprivation; abnormal vacuole morphology during nitrogen starvation
Parent terms: is a abnormal vacuolar morphology; is a abnormal cellular physical quality phenotype
